Disease: complement component 4A deficiency
Species: Mus musculus
Database: Alliance of Genome Resources disease annotations
Description: A complement deficiency that is characterized by recurrent bacterial infections, caused by C4A deficiency.
Identifier: DOID:0060297
Synonyms: C4AD; C4A Deficiency
Parent terms: is a complement deficiency
Evidence codes: IEA electronic annotation

Associated genes (2):
- C4b (complement C4B): implicated via orthology, IEA based on C4A (Hsa)
- C4a (complement C4A): implicated via orthology, IEA based on C4A (Hsa)
